# FYCO1

Organism: Homo sapiens
Source: Enrichr library BioPlex 2017
Set type: proteins that physically interact with the named protein or belong to its complex
Resource: http://bioplex.hms.harvard.edu/

Genes (13):
BORCS6, CCDC68, CCT2, CCT3, CCT6A, DTNA, HIF1AN, MLYCD, SASS6, SGF29, TCP1, TCP10L, TRUB2
